Organism: Mus musculus
Source: miEAA, NPInter precursor

microRNAs (1):
mmu-mir-375

microRNA set: NONMMUG006624
